Factor: IRF4 (interferon regulatory factor 4) (part 6 of 7)
Species: Homo sapiens
Database: GTRD 20.06
Method: at least one ChIP-seq meta-cluster of the factor in the promoter, -1000 to +100 bp from the transcription start site

Bound genes, continued:
PIGG, PIGH, PIGK, PIGL, PIGM, PIGN, PIGO, PIGO-AS1, PIGP, PIGQ, PIGS, PIGT, PIGU, PIGV, PIGW, PIGX, PIGZ, PIH1D1, PIH1D2, PIK3AP1, PIK3C2A, PIK3C2B, PIK3C3, PIK3CA, PIK3CA-DT,
PIK3CB, PIK3CD, PIK3CD-AS1, PIK3CD-AS2, PIK3CG, PIK3IP1, PIK3R1, PIK3R2, PIK3R3, PIK3R4, PIK3R5, PIKFYVE, PILRA, PIM1, PIM2, PIM3, PIMREG, PIN1, PIN1-DT, PIN4, PINK1, PINLYP, PINX1, PIP4K2A, PIP4K2B,
PIP4K2C, PIP4P1, PIP4P2, PIP5K1A, PIP5K1B, PIP5K1C, PIP5KL1, PIPOX, PIR, PISD, PITHD1, PITPNA, PITPNB, PITPNC1, PITPNM1, PITPNM2, PITPNM3, PITRM1, PITX1, PITX1-AS1, PITX3, PIWIL2, PIWIL4, PIWIL4-AS1, PJA1,
PJA2, PJVK, PKD1, PKD1P6, PKD2, PKD2L2, PKHD1L1, PKIA, PKIB, PKIG, PKM, PKMYT1, PKN1, PKN2, PKN2-AS1, PKN3, PKNOX1, PKNOX2, PKNOX2-DT, PKP2, PKP3, PKP4, PLA2G12A, PLA2G15, PLA2G2A,
PLA2G2D, PLA2G4A, PLA2G4C, PLA2G4D, PLA2G4E-AS1, PLA2G6, PLAA, PLAAT2, PLAAT3, PLAAT4, PLAC1, PLAC8, PLAC9, PLAC9P1, PLAG1, PLAGL1, PLAGL2, PLAT, PLAU, PLAUR, PLB1, PLBD2, PLCB2, PLCB3, PLCD1,
PLCD3, PLCE1-AS2, PLCG1, PLCG1-AS1, PLCL1, PLCL2, PLCXD1, PLCXD2, PLD1, PLD2, PLD3, PLD4, PLD6, PLEC, PLEK, PLEK2, PLEKHA1, PLEKHA2, PLEKHA3, PLEKHA4, PLEKHA5, PLEKHA6, PLEKHA7, PLEKHA8, PLEKHA8P1,
PLEKHB1, PLEKHB2, PLEKHF1, PLEKHF2, PLEKHG1, PLEKHG2, PLEKHG4, PLEKHG5, PLEKHG6, PLEKHH1, PLEKHH2, PLEKHH3, PLEKHJ1, PLEKHM1, PLEKHM2, PLEKHM3, PLEKHN1, PLEKHO1, PLEKHO2, PLGRKT, PLIN2, PLIN3, PLK1, PLK2, PLK3,
PLK4, PLLP, PLOD2, PLOD3, PLP2, PLPBP, PLPP3, PLPP5, PLPP6, PLPP7, PLPPR2, PLPPR4, PLRG1, PLS1, PLSCR1, PLSCR2, PLSCR3, PLSCR4, PLTP, PLXDC1, PLXDC2, PLXNA2, PLXNA3, PLXNB1, PLXNB3,
PLXNC1, PLXND1, PM20D2, PMAIP1, PMCH, PMEL, PMEPA1, PMF1, PMF1-BGLAP, PMFBP1, PML, PMM1, PMPCA, PMPCB, PMS1, PMS2, PMS2CL, PMS2P3, PMS2P4, PMVK, PNCK, PNISR, PNKD, PNKP, PNMA1,
PNMA8C, PNN, PNO1, PNOC, PNP, PNPLA2, PNPLA3, PNPLA4, PNPLA6, PNPLA7, PNPLA8, PNPO, PNPT1, PNRC1, PNRC1-DT, PNRC2, POC1A, POC1B-GALNT4, POC5, PODXL, POFUT1, POFUT2, POFUT3, POFUT4, POGK,
POGLUT1, POGLUT2, POGLUT3, POGZ, POLA1, POLA2, POLB, POLD1, POLD2, POLD3, POLD4, POLDIP2, POLDIP3, POLE, POLE2, POLE3, POLE4, POLG, POLG-DT, POLG2, POLH, POLI, POLK, POLL, POLM,
POLQ, POLR1A, POLR1B, POLR1C, POLR1F, POLR1G, POLR1H, POLR1HASP, POLR2B, POLR2C, POLR2D, POLR2E, POLR2F, POLR2F-AS1, POLR2G, POLR2H, POLR2I, POLR2J, POLR2J2, POLR2J2-UPK3BL1, POLR2J3-UPK3BL2, POLR2J4, POLR2K, POLR2L, POLR2M,
POLR3A, POLR3B, POLR3C, POLR3D, POLR3E, POLR3F, POLR3G, POLR3GL, POLR3H, POLR3K, POLRMT, POM121, POM121C, POM121L2, POMGNT1, POMGNT2, POMK, POMP, POMT1, POMT2, PON1, PON2, POP1, POP4, POP5,
POP7, POPDC1, POPDC1-AS1, POPDC2, POR, PORCN, PORCN-DT, POT1, POU2AF1, POU2AF2, POU2AF3, POU2F1, POU2F2, POU2F3, POU3F1, POU3F2, POU4F1, POU6F1, POU6F2, PP12613, PPA1, PPA2, PPAN, PPAN-P2RY11, PPARA,
PPARD, PPARGC1A, PPAT, PPCDC, PPCS, PPEF1, PPFIA1, PPFIA2, PPFIA3, PPFIA4, PPFIBP1, PPFIBP2, PPHLN1, PPIA, PPIAP63, PPIAP68, PPIB, PPIC, PPID, PPIE, PPIEL, PPIF, PPIG, PPIH, PPIL2,
PPIL3, PPIL4, PPIL6, PPIP5K2, PPM1A, PPM1B, PPM1D, PPM1F, PPM1G, PPM1H, PPM1J, PPM1K, PPM1K-DT, PPM1L, PPM1M, PPM1N, PPME1, PPOX, PPP1CA, PPP1CB, PPP1CC, PPP1R10, PPP1R11, PPP1R12A, PPP1R12A-AS1,
PPP1R12B, PPP1R12C, PPP1R13B, PPP1R13B-DT, PPP1R13L, PPP1R14B, PPP1R14B-AS1, PPP1R15A, PPP1R15B, PPP1R16A, PPP1R16B, PPP1R18, PPP1R1C, PPP1R2, PPP1R21, PPP1R26, PPP1R35, PPP1R37, PPP1R3B, PPP1R3C, PPP1R3D, PPP1R3E, PPP1R3F, PPP1R42, PPP1R7,
PPP1R8, PPP1R9B, PPP2CA, PPP2CB, PPP2R1A, PPP2R1B, PPP2R2A, PPP2R2D, PPP2R3A, PPP2R3B, PPP2R3C, PPP2R5A, PPP2R5B, PPP2R5C, PPP2R5CP, PPP2R5D, PPP2R5E, PPP3CA, PPP3CA-DT, PPP3CB, PPP3CB-AS1, PPP3CC, PPP3R1, PPP4C, PPP4R1,
PPP4R2, PPP4R3A, PPP4R3B, PPP4R3B-DT, PPP5C, PPP5D1P, PPP6C, PPP6R1, PPP6R2, PPP6R3, PPRC1, PPT1, PPT2, PPT2-EGFL8, PPTC7, PPWD1, PQBP1, PRAC2, PRADC1, PRAF2, PRAG1, PRAME, PRAME-AS, PRAMENP, PRANCR,
PRAP1, PRC1, PRCC, PRCP, PRDM1, PRDM10, PRDM10-DT, PRDM11, PRDM15, PRDM16, PRDM2, PRDM4, PRDM5, PRDM6, PRDM8, PRDX1, PRDX2, PRDX4, PRDX5, PRDX6, PREB, PRECSIT, PRELID1, PRELID2, PRELID3A,
PRELID3B, PRELID3BP5, PREP, PREPL, PREX1, PRH1, PRH1-PRR4, PRICKLE1, PRICKLE2, PRICKLE3, PRIM1, PRIM2, PRIMPOL, PRKAA1, PRKAB1, PRKAB1-AS1, PRKAB2, PRKACA, PRKACB, PRKAG1, PRKAG2, PRKAR1A, PRKAR1B, PRKAR2A-AS1, PRKAR2B,
PRKCA, PRKCB, PRKCD, PRKCE, PRKCG, PRKCH, PRKCI, PRKCQ, PRKCQ-AS1, PRKCSH, PRKCZ, PRKCZ-DT, PRKD2, PRKD3, PRKD3-DT, PRKDC, PRKG1-AS1, PRKN, PRKRA, PRKRIP1, PRKX, PRLR, PRMT1, PRMT2, PRMT2IP,
PRMT3, PRMT5, PRMT5-DT, PRMT6, PRMT7, PRMT9, PRNP, PRNT, PRO1804, PROB1, PROCA1, PROM1, PRORP, PRORSD1P, PROSER1, PROSER2-AS1, PROSER3, PROX1, PROX1-AS1, PRP4K, PRPF18, PRPF19, PRPF3, PRPF31, PRPF38A,
PRPF38B, PRPF39, PRPF39-DT, PRPF4, PRPF40A, PRPF40B, PRPF6, PRPF8, PRPH, PRPS1, PRPS1P1, PRPS2, PRPSAP1, PRPSAP2, PRR11, PRR12, PRR13, PRR14, PRR14L, PRR15, PRR16, PRR19, PRR29, PRR29-AS1, PRR3,
PRR4, PRR5, PRR5L, PRR7, PRRC1, PRRC2A, PRRC2B, PRRC2C, PRRG2, PRRG4, PRRT1, PRRT2, PRRT3, PRRT4, PRRX1, PRRX2, PRSS12, PRSS16, PRSS2, PRSS27, PRSS30P, PRSS48, PRSS51, PRSS55, PRSS56,
PRTFDC1, PRUNE1, PRXL2A, PRXL2B, PRXL2C, PSAT1, PSAT1P3, PSCA, PSD, PSD3, PSD4, PSEN1, PSEN2, PSENEN, PSG6, PSG8, PSIP1, PSKH2, PSMA1, PSMA2, PSMA2P3, PSMA3-AS1, PSMA4, PSMA5, PSMA6,
PSMA7, PSMA8, PSMB1, PSMB10, PSMB2, PSMB3, PSMB4, PSMB5, PSMB6, PSMB7, PSMB8, PSMB8-AS1, PSMB9, PSMC1, PSMC2, PSMC3, PSMC3IP, PSMC3P1, PSMC4, PSMC5, PSMC6, PSMD1, PSMD10, PSMD11, PSMD12,
PSMD13, PSMD14, PSMD14-DT, PSMD2, PSMD3, PSMD4, PSMD5, PSMD6, PSMD7, PSMD7-DT, PSMD8, PSMD8P1, PSMD9, PSME1, PSME2, PSME3, PSME3IP1, PSME4, PSMF1, PSMG1, PSMG2, PSMG3, PSMG3-AS1, PSMG4, PSORS1C1,
PSPC1, PSPH, PSRC1, PSTK, PSTPIP1, PSTPIP2, PTAR1, PTBP1, PTBP3, PTCD1, PTCD2, PTCD3, PTCH1, PTDSS1, PTDSS2, PTEN, PTGER2, PTGER4, PTGES2, PTGES2-DT, PTGES3, PTGES3L, PTGES3L-AARSD1, PTGIR, PTGR1,
PTGR2, PTGR3, PTGS1, PTGS2, PTH1R, PTHLH, PTK2, PTK2B, PTK6, PTK7, PTMA, PTOV1, PTOV1-AS1, PTP4A1, PTP4A2, PTPA, PTPDC1, PTPMT1, PTPN11, PTPN12, PTPN13, PTPN18, PTPN2, PTPN21, PTPN22,
PTPN23, PTPN3, PTPN4, PTPN5, PTPN6, PTPN7, PTPN9, PTPRA, PTPRC, PTPRE, PTPRF, PTPRG, PTPRG-AS1, PTPRH, PTPRJ, PTPRK, PTPRM, PTPRN, PTPRN2, PTPRO, PTPRQ, PTPRU, PTPRZ1, PTRH1, PTRH2,
PTRHD1, PTTG1, PTTG1IP, PUDP, PUF60, PUM1, PUM2, PUM3, PURA, PURB, PURG, PUS1, PUS10, PUS3, PUS7, PUS7L, PUSL1, PVR, PVRIG, PVT1, PWP1, PWWP2A, PWWP3A, PXDC1, PXDNL,
PXK, PXMP2, PXMP4, PXN, PXN-AS1, PXT1, PXYLP1, PYCARD, PYCR1, PYCR2, PYCR3, PYGB, PYGL, PYGO1, PYGO2, PYHIN1, PYM1, PYROXD1, PYROXD2, PYURF, QARS1, QDPR, QKI, QNG1, QPCT,
QPCTL, QRICH1, QRSL1, QSER1, QSOX1, QSOX2, QTMAN, QTMAN-AS1, QTRT1, QTRT2, R3HCC1, R3HCC1L, R3HDM1, R3HDM2, R3HDM2-DT, R3HDM4, R3HDML-AS1, RAB10, RAB11A, RAB11B, RAB11B-AS1, RAB11FIP1, RAB11FIP2, RAB11FIP3, RAB11FIP4,
RAB11FIP5, RAB12, RAB13, RAB15, RAB18, RAB19, RAB1A, RAB1B, RAB20, RAB21, RAB22A, RAB23, RAB24, RAB26, RAB27A, RAB27B, RAB28, RAB29, RAB2A, RAB2B, RAB30, RAB30-DT, RAB33A, RAB33B, RAB33B-AS1,
RAB35, RAB37, RAB39A, RAB39B, RAB3A, RAB3B, RAB3C, RAB3D, RAB3GAP2, RAB3IL1, RAB3IP, RAB3IP-DT, RAB40B, RAB40C, RAB4A, RAB4A-AS1, RAB4B, RAB5A, RAB5B, RAB5C, RAB5IF, RAB6A, RAB7A, RAB7B, RAB8A,
RAB8B, RAB9A, RABAC1, RABEP1, RABEP2, RABEPK, RABGAP1, RABGAP1L, RABGAP1L-AS1, RABGAP1L-DT, RABGEF1, RABGEF1P2, RABGGTA, RABGGTB, RABIF, RABL2A, RABL2B, RABL3, RABL6, RAC1, RAC2, RAC3, RACGAP1, RACK1, RAD1,
RAD17, RAD18, RAD21, RAD21-AS1, RAD21L1, RAD23A, RAD23B, RAD50, RAD51, RAD51-AS1, RAD51AP1, RAD51AP2, RAD51B, RAD51C, RAD51D, RAD52, RAD54B, RAD54L, RAD54L2, RAD9A, RAD9B, RADIL, RADX, RAE1, RAET1K,
RAF1, RAG1, RAG2, RAI1, RAI14, RAI2, RALA, RALB, RALBP1, RALGAPA1, RALGAPA2, RALGAPB, RALGDS, RALGPS1, RALGPS2, RALY, RAMAC, RAMP1, RAMP2, RAMP2-AS1, RAN, RANBP1, RANBP10, RANBP2, RANBP3,
RANBP3-DT, RANBP6, RANBP9, RANGAP1, RANGRF, RAP1A, RAP1B, RAP1GAP, RAP1GDS1, RAP2A, RAP2B, RAP2C, RAP2C-AS1, RAPGEF1, RAPGEF2, RAPGEF3, RAPGEF4, RAPGEF5, RAPGEF6, RAPH1, RARA, RARG, RARS1, RARS2, RASA1,
RASA2, RASA4, RASA4B, RASAL1, RASAL2, RASAL2-AS1, RASAL3, RASD1, RASD2, RASGEF1B, RASGRF1, RASGRF1-AS1, RASGRP1, RASGRP2, RASGRP3, RASIP1, RASL11A, RASL11B, RASSF1, RASSF1-AS1, RASSF2, RASSF3, RASSF3-AS1, RASSF4, RASSF5,
RASSF6, RASSF7, RASSF8-AS1, RAVER1, RAVER2, RB1, RB1-DT, RB1CC1, RBAK, RBAK-RBAKDN, RBBP4, RBBP5, RBBP6, RBBP7, RBBP8, RBBP9, RBCK1, RBFOX2, RBIS, RBKS, RBL1, RBL2, RBM10, RBM11P1, RBM12,
RBM12B, RBM12B-DT, RBM14, RBM14-RBM4, RBM15, RBM15-AS1, RBM15B, RBM17, RBM18, RBM19, RBM20, RBM22, RBM23, RBM25, RBM26, RBM26-AS1, RBM27, RBM27-POU4F3, RBM28, RBM3, RBM33, RBM33-DT, RBM34, RBM38, RBM39,
RBM4, RBM41, RBM42, RBM43, RBM45, RBM47, RBM48, RBM4B, RBM5, RBM6, RBM7, RBM8A, RBMS1, RBMS2, RBMS3, RBMS3-AS3, RBMX, RBMXL1, RBP5, RBPJ, RBPMS, RBPMS-AS1, RBSN, RBX1, RC3H1,
RC3H1-DT, RC3H2, RCAN1, RCAN2, RCAN3, RCBTB1, RCBTB2, RCC1, RCC1L, RCC2, RCC2-AS1, RCCD1, RCE1, RCHY1, RCL1, RCN1, RCN2, RCN3, RCOR1, RCOR2, RCOR3, RCSD1, RDH10, RDH10-AS1, RDH11,
RDH12, RDH13, RDH14, RDM1, RDM1P5, RDUR, RDX, REC8, RECK, RECQL, RECQL4, RECQL5, REEP1, REEP2, REEP3, REEP4, REEP5, REEP6, REG4, REL, REL-DT, RELA, RELB, RELCH, RELL1,
RELL2, RELN, RELT, REM1, RENBP, REPIN1, REPS1, REPS2, RER1, RERE, RERG, RERGL, RESF1, RESP18, REST, RETREG2, RETREG3, RETSAT, REV1, REV3L, REX1BD, REXO1, REXO2, REXO4, REXO5,
RF02164, RFC1, RFC2, RFC3, RFC4, RFC5, RFESD, RFFL, RFK, RFNG, RFPL2, RFT1, RFTN1, RFWD3, RFX1, RFX2, RFX3, RFX5, RFX5-AS1, RFX7, RFX8, RFXANK, RGCC, RGL1, RGL2,
RGL4, RGMB, RGPD8, RGS1, RGS10, RGS12, RGS14, RGS16, RGS18, RGS19, RGS2, RGS20, RGS3, RGS4, RGS5, RGS6, RGS7, RGS8, RGS9, RGS9BP, RHBDD1, RHBDD2, RHBDD3, RHBDF1, RHBDF2,
RHBDL1, RHBDL3, RHBG, RHCE, RHEB, RHEBL1, RHEX, RHNO1, RHOA, RHOB, RHOBTB1, RHOBTB2, RHOBTB2-AS1, RHOBTB3, RHOC, RHOD, RHOF, RHOG, RHOH, RHOQ, RHOT1, RHOT2, RHOXF1-AS1, RHOXF1P1, RHPN1-AS1,
RHPN2, RIBC1, RIBC2, RIC1, RIC3, RIC3-DT, RIC8A, RIC8B, RICTOR, RIDA, RIF1, RIGI, RIIAD1, RILP, RILPL1, RILPL2, RIMKLA, RIMKLB, RIMOC1, RIMS1, RIMS3, RIN1, RIN2, RIN3, RING1,
RINL, RINT1, RIOK1, RIOK2, RIOK3, RIOX1, RIOX2, RIPK1, RIPK2, RIPK3, RIPOR1, RIPOR2, RIT1, RITA1, RLF, RLIG1, RLIM, RLN1, RMC1, RMDN1, RMDN2, RMDN3, RMI1, RMI2, RMND1,
RMND5A, RMND5B, RMP24, RMP24P1, RMP64, RMRP, RN7SK, RN7SKP110, RN7SKP114, RN7SKP123, RN7SKP127, RN7SKP13, RN7SKP132, RN7SKP141, RN7SKP152, RN7SKP175, RN7SKP190, RN7SKP209, RN7SKP222, RN7SKP260, RN7SKP265, RN7SKP277, RN7SKP29, RN7SKP34, RN7SKP40,
RN7SKP9, RN7SKP92, RN7SL1, RN7SL121P, RN7SL145P, RN7SL160P, RN7SL172P, RN7SL198P, RN7SL2, RN7SL230P, RN7SL241P, RN7SL254P, RN7SL261P, RN7SL26P, RN7SL284P, RN7SL3, RN7SL30P, RN7SL333P, RN7SL346P, RN7SL363P, RN7SL36P, RN7SL380P, RN7SL382P, RN7SL38P, RN7SL395P,
RN7SL408P, RN7SL430P, RN7SL444P, RN7SL471P, RN7SL473P, RN7SL519P, RN7SL521P, RN7SL525P, RN7SL535P, RN7SL541P, RN7SL592P, RN7SL600P, RN7SL623P, RN7SL657P, RN7SL659P, RN7SL679P, RN7SL688P, RN7SL68P, RN7SL692P, RN7SL705P, RN7SL736P, RN7SL749P, RN7SL771P, RN7SL774P, RN7SL784P,
RN7SL820P, RN7SL832P, RN7SL863P, RNA5S12, RNA5S17, RNA5S6, RNA5SP113, RNA5SP139, RNA5SP146, RNA5SP152, RNA5SP158, RNA5SP168, RNA5SP174, RNA5SP19, RNA5SP195, RNA5SP200, RNA5SP206, RNA5SP21, RNA5SP237, RNA5SP240, RNA5SP242, RNA5SP243, RNA5SP283, RNA5SP298, RNA5SP321,
RNA5SP323, RNA5SP350, RNA5SP351, RNA5SP395, RNA5SP452, RNA5SP456, RNA5SP481, RNA5SP482, RNA5SP49, RNA5SP492, RNA5SP493, RNA5SP60, RNASE11, RNASE11-AS1, RNASE4, RNASE6, RNASEH1, RNASEH1-DT, RNASEH2A, RNASEH2B, RNASEH2C, RNASEK, RNASEK-C17orf49, RNASET2, RND1,
RND2, RND3, RNF10, RNF103, RNF103-CHMP3, RNF11, RNF111, RNF113A, RNF114, RNF115, RNF121, RNF122, RNF123, RNF125, RNF126, RNF126P1, RNF13, RNF135, RNF138, RNF139, RNF139-DT, RNF14, RNF141, RNF144B, RNF145,
RNF146, RNF149, RNF150, RNF157, RNF157-AS1, RNF166, RNF167, RNF168, RNF169, RNF170, RNF175, RNF181, RNF183, RNF185, RNF186, RNF187, RNF19A, RNF19B, RNF2, RNF20, RNF207, RNF212, RNF213, RNF213-AS1, RNF214,
RNF215, RNF216, RNF216P1, RNF217, RNF217-AS1, RNF220, RNF222, RNF227, RNF24, RNF25, RNF26, RNF31, RNF32, RNF32-DT, RNF34, RNF38, RNF4, RNF40, RNF41, RNF43, RNF44, RNF6, RNF7, RNF8, RNFT1,
RNFT1-DT, RNFT2, RNGTT, RNH1, RNLS, RNMT, RNPC3, RNPC3-DT, RNPEP, RNPEPL1, RNPS1, RNU1-1, RNU1-108P, RNU1-119P, RNU1-19P, RNU1-38P, RNU1-47P, RNU1-78P, RNU1-8P, RNU11, RNU12, RNU2-17P, RNU2-23P, RNU2-34P, RNU2-37P,
RNU2-4P, RNU2-63P, RNU2-6P, RNU4-1, RNU4-15P, RNU4-2, RNU4-33P, RNU4-38P, RNU4-70P, RNU4-71P, RNU4-75P, RNU4-83P, RNU4-87P, RNU4-9P, RNU4ATAC, RNU4ATAC18P, RNU5A-1, RNU5A-8P, RNU5B-1, RNU5B-4P, RNU5D-1, RNU5E-1, RNU5E-4P, RNU5E-6P, RNU5F-1,
RNU6-1, RNU6-1013P, RNU6-1014P, RNU6-103P, RNU6-107P, RNU6-1096P, RNU6-1105P, RNU6-112P, RNU6-1149P, RNU6-1158P, RNU6-1160P, RNU6-1177P, RNU6-1181P, RNU6-1187P, RNU6-1195P, RNU6-1209P, RNU6-1223P, RNU6-1262P, RNU6-1276P, RNU6-1291P, RNU6-1301P, RNU6-1309P, RNU6-1320P, RNU6-1332P, RNU6-154P,
RNU6-155P, RNU6-163P, RNU6-171P, RNU6-2, RNU6-218P, RNU6-266P, RNU6-268P, RNU6-316P, RNU6-324P, RNU6-351P, RNU6-354P, RNU6-374P, RNU6-394P, RNU6-403P, RNU6-409P, RNU6-433P, RNU6-470P, RNU6-553P, RNU6-559P, RNU6-563P, RNU6-565P, RNU6-599P, RNU6-617P, RNU6-643P, RNU6-653P,
RNU6-678P, RNU6-7, RNU6-714P, RNU6-735P, RNU6-742P, RNU6-777P, RNU6-797P, RNU6-8, RNU6-821P, RNU6-826P, RNU6-849P, RNU6-859P, RNU6-874P, RNU6-883P, RNU6-89P, RNU6-9, RNU6-927P, RNU6-92P, RNU6-938P, RNU6-951P, RNU6-952P, RNU6-954P, RNU6-95P, RNU6-992P, RNU6ATAC,
RNU6ATAC32P, RNU7-1, RNU7-13P, RNU7-27P, RNU7-60P, RNU7-7P, RNU7-95P, RNVU1-14, RNVU1-18, RNVU1-2, RNVU1-21, RNVU1-22, RNVU1-26, RNVU1-27, RNVU1-28, RNVU1-2A, RNVU1-31, RNVU1-4, RNY1, RNY1P11, RNY3, RNY3P11, RNY4, RNY4P30, RO60,
ROBO1, ROBO3, ROCK1, ROCK1P1, ROCK2, ROGDI, ROM1, ROMO1, ROPN1L, ROR1, ROR1-AS1, ROR2, RORA, RORA-AS1, RORB, RORC, ROS1, ROSSALIND, RP1, RP2, RP9, RP9P, RPA1, RPA2, RPA3,
RPAIN, RPAP1, RPAP2, RPAP3, RPE, RPF1, RPF2, RPGR, RPGRIP1L, RPH3AL, RPIA, RPL10, RPL10A, RPL10P12, RPL10P15, RPL11, RPL12, RPL12P3, RPL13, RPL13A, RPL13AP27, RPL13P14, RPL13P5, RPL14, RPL15,
RPL17, RPL17-C18orf32, RPL17P15, RPL17P17, RPL17P2, RPL17P33, RPL17P38, RPL18, RPL18A, RPL18P4, RPL19, RPL21, RPL21P122, RPL21P2, RPL21P25, RPL21P55, RPL22, RPL22L1, RPL22P7, RPL23, RPL23A, RPL23AP21, RPL23AP5, RPL23AP6, RPL23AP7,
RPL23AP77, RPL23AP79, RPL23AP81, RPL23AP82, RPL24, RPL26, RPL26L1, RPL26L1-AS1, RPL26P5, RPL27, RPL27A, RPL28, RPL29, RPL3, RPL30, RPL30P12, RPL31, RPL31P11, RPL31P29, RPL32, RPL32P22, RPL32P23, RPL32P27, RPL32P3, RPL34,
RPL34-DT, RPL34P10, RPL34P6, RPL35, RPL35A, RPL36, RPL36A, RPL36A-HNRNPH2, RPL36AL, RPL36AP38, RPL36P10, RPL36P6, RPL36P7, RPL37, RPL37A, RPL37A-DT, RPL37P14, RPL37P25, RPL38, RPL39, RPL39L, RPL4, RPL41, RPL4P4, RPL5,
RPL5P11, RPL5P12, RPL5P24, RPL6, RPL6P28, RPL7, RPL7A, RPL7AP21, RPL7AP60, RPL7AP74, RPL7AP81, RPL7AP83, RPL7L1, RPL7P25, RPL7P50, RPL7P52, RPL8, RPL9, RPLP0, RPLP0P12, RPLP1, RPLP1P13, RPLP2, RPLP2P4, RPN1,
RPN2, RPP14, RPP21, RPP25, RPP25L, RPP30, RPP38, RPP38-DT, RPP40, RPPH1, RPRD1A, RPRD1B, RPRD2, RPRM, RPS11, RPS12, RPS12P28, RPS13, RPS14, RPS14P1, RPS15, RPS15A, RPS15AP1, RPS15AP16, RPS15AP29,
RPS15P2, RPS16, RPS16P6, RPS17, RPS18, RPS19, RPS19BP1, RPS2, RPS20, RPS20P28, RPS20P29, RPS21, RPS21-DT, RPS23, RPS23P5, RPS24, RPS25, RPS25P7, RPS26, RPS26P59, RPS27, RPS27A, RPS27L, RPS28, RPS29,
RPS2P46, RPS3, RPS3A, RPS3AP18, RPS3AP32, RPS4X, RPS4XP16, RPS4Y1, RPS5, RPS5P2, RPS6, RPS6KA1, RPS6KA2, RPS6KA3, RPS6KA4, RPS6KA5, RPS6KB1, RPS6KB2, RPS6KC1, RPS6KL1, RPS6P17, RPS7, RPS8, RPS9, RPSA,
RPSAP31, RPSAP4, RPSAP40, RPSAP65, RPSAP74, RPTOR, RPUSD1, RPUSD2, RPUSD3, RPUSD4, RRAGA, RRAGAP1, RRAGB, RRAGC, RRAGC-DT, RRAGD, RRAS, RRAS2, RRBP1, RREB1, RRM2, RRM2B, RRM2P2, RRN3, RRN3P1,
RRN3P3, RRP1, RRP12, RRP15, RRP1B, RRP7A, RRP7BP, RRP8, RRP9, RRS1, RRS1-DT, RSAD1, RSAD2, RSBN1, RSBN1L, RSF1, RSL1D1, RSL24D1, RSPH1, RSPH1-DT, RSPH14, RSPH3, RSPH4A, RSPO2, RSPRY1,
RSRC1, RSRC2, RSRP1, RSU1, RTBDN-AS1, RTCA, RTCB, RTEL1, RTEL1-TNFRSF6B, RTF1, RTF2, RTKN, RTKN2, RTL10, RTL3, RTL6, RTL8A, RTL9, RTN2, RTN3, RTN4, RTN4IP1, RTN4RL1-AS1, RTN4RL2, RTP3,
RTP4, RTRAF, RTTN, RUBCN, RUBCNL, RUFY1, RUFY2, RUFY3, RUFY4, RUMY1, RUMY4, RUNDC1, RUNDC3A, RUNDC3B, RUNX1T1, RUNX2, RUNX3, RUSC1, RUSC1-AS1, RUSC2, RUSF1, RUSF1-DT, RUVBL1, RUVBL1-AS1, RWDD1,
RWDD2A, RWDD2B, RWDD3, RWDD3-DT, RWDD4, RXFP1, RXFP4, RXRA, RXRB, RXYLT1, RYK, RYR1, RYR2, S100A10, S100A11, S100A14, S100A2, S100A4, S100A5, S100A6, S100A7A, S100PBP, S100Z, S1PR1, S1PR2,
SAAL1, SAC3D1, SACK1D, SACK1F, SACK1G, SACM1L, SACS, SAE1, SAFB, SAFB2, SAG, SAGE1, SAILR, SALL2, SAMD10, SAMD11, SAMD13, SAMD14, SAMD15, SAMD3, SAMD4A, SAMD4B, SAMD8, SAMD9, SAMD9L,
SAMM50, SAMSN1, SAMSN1-AS1, SAMTOR, SANBR, SAP130, SAP18, SAP18P1, SAP30, SAP30-DT, SAP30BP, SAP30L, SAP30L-AS1, SAPCD2, SAR1A, SAR1B, SARAF, SARM1, SARNP, SARS1, SARS2, SART1, SART3, SASH1, SASH3,
SASS6, SAT1, SAT1-DT, SAT2, SATB1, SATB2, SATB2-AS1, SAV1, SAXO1, SAXO2, SAXO5, SAXO6, SBDS, SBDSP1, SBF2, SBF2-AS1, SBK1, SBNO1, SBNO2, SBSPON, SC5D, SCAANT1, SCAF1, SCAF11, SCAF4,
SCAF8, SCAI, SCAMP1, SCAMP1-AS1, SCAMP2, SCAMP3, SCAMP4, SCAMP5, SCAND1, SCAND3, SCAND3-AS1, SCAP, SCAPER, SCARB2, SCARF1, SCARNA16, SCARNA17, SCARNA18B, SCARNA2, SCARNA3, SCAT1, SCCPDH, SCD, SCD5, SCFD1,
SCFD2, SCG2, SCG5, SCGB2A1, SCGN, SCIMP, SCIRT, SCLT1, SCLY, SCMH1, SCMH1-DT, SCML1, SCML2, SCML4, SCN1A, SCN2A, SCN3A, SCN3B, SCN4B, SCN5A, SCN7A, SCN8A, SCNN1A, SCNN1B, SCNN1G,
SCO1, SCO2, SCOC, SCP2, SCPEP1, SCRG1, SCRIB, SCRN2, SCRN3, SCRT1, SCRT2, SCTR-AS1, SCUBE1, SCYL1, SCYL2, SCYL2P1, SCYL3, SDAD1, SDAD1P1, SDC1, SDC2, SDC3, SDC4, SDCBP, SDCBP2,
SDCBP2-AS1, SDCCAG8, SDE2, SDF2, SDF4, SDHA, SDHAF1, SDHAF2, SDHAF3, SDHAF4, SDHAP1, SDHAP2, SDHAP3, SDHAP4, SDHB, SDHC, SDHD, SDK1, SDK2, SDR39U1, SDR42E1, SDR42E1P5, SDS, SDSL, SEC11A,
SEC11C, SEC13, SEC14L1, SEC14L2, SEC14L5, SEC16A, SEC1P, SEC22B, SEC22C, SEC23A, SEC23A-AS1, SEC23B, SEC23IP, SEC24A, SEC24B, SEC24B-AS1, SEC24C, SEC24D, SEC31A, SEC31B, SEC61A1, SEC61A2, SEC61B, SEC61G, SEC61G-DT,
SEC62, SEC63, SECISBP2, SECISBP2L, SEH1L, SEL1L, SEL1L3, SELENOF, SELENOH, SELENOI, SELENOK, SELENOM, SELENOO, SELENOOLP, SELENOS, SELENOT, SELENOW, SELL, SELPLG, SEM1, SEMA3A, SEMA3B, SEMA3C, SEMA3D, SEMA3E,
SEMA3F, SEMA3G, SEMA4A, SEMA4B, SEMA4C, SEMA4D, SEMA4F, SEMA4G, SEMA5A, SEMA5B, SEMA6A, SEMA6B, SEMA6C, SEMA6D, SEMA7A, SENCR, SENP1, SENP2, SENP3, SENP6, SENP7, SENP8, SEPHS1, SEPSECS, SEPTIN1,
SEPTIN10, SEPTIN11, SEPTIN2, SEPTIN3, SEPTIN4, SEPTIN4-AS1, SEPTIN5, SEPTIN6, SEPTIN7, SEPTIN7-DT, SEPTIN7P1, SEPTIN7P13, SEPTIN7P2, SEPTIN7P9, SEPTIN8, SEPTIN9, SEPTIN9-DT, SERAC1, SERBP1, SERF2, SERGEF, SERHL2, SERINC1, SERINC3, SERINC5,
SERP1, SERPINB1, SERPINB10, SERPINB6, SERPINB8, SERPINB9, SERPINE1, SERPINE2, SERPINF1, SERPINH1, SERPINI1, SERTAD1, SERTAD2, SERTAD3, SERTAD3-AS1, SERTM2, SESN1, SESN3, SESTD1, SET, SETBP1, SETD1A, SETD1B, SETD2, SETD3,
SETD4, SETD5, SETD6, SETD9, SETDB1, SETDB2, SETMAR, SETP11, SETX, SEZ6, SEZ6L, SEZ6L2, SF1, SF3A1, SF3A2, SF3A3, SF3B1, SF3B2, SF3B3, SF3B4, SF3B5, SF3B6, SFI1, SFMBT1, SFMBT2,
SFN, SFPQ, SFR1, SFRP4, SFSWAP, SFT2D1, SFT2D2, SFT2D3, SFTA2, SFTA3, SFTPB, SFTPC, SFXN1, SFXN2, SFXN3, SFXN4, SFXN5, SGCA, SGCE, SGF29, SGK1, SGK3, SGMS1, SGMS2, SGO1,
SGO2, SGPL1, SGPP1, SGPP2, SGSH, SGSM1, SGSM2, SGSM3, SGTA, SGTB, SH2B1, SH2B2, SH2B3, SH2D1A, SH2D2A, SH2D3A, SH2D3C, SH2D4A, SH2D5, SH2D6, SH2D7, SH3BGR, SH3BGRL, SH3BGRL2, SH3BGRL3,
SH3BP1, SH3BP2, SH3BP4, SH3BP5, SH3BP5L, SH3GL1, SH3GL3, SH3GLB1, SH3GLB2, SH3KBP1, SH3PXD2B, SH3RF1, SH3RF2, SH3RF3, SH3TC1, SH3YL1, SHARPIN, SHB, SHBG, SHC1, SHC4, SHCBP1, SHF, SHFL, SHISA3,
SHISA5, SHISAL2A, SHKBP1, SHLD2, SHLD3, SHMT1, SHMT2, SHOC1, SHOC2, SHOX2, SHPK, SHPRH, SHQ1, SHROOM1, SHROOM3, SIAE, SIAH1, SIAH2, SIAH3, SIDT1, SIDT2, SIGIRR, SIGLEC10, SIGLEC6, SIGMAR1,
SIK2, SIK3, SIKE1, SIL1, SIMC1, SIN3A, SIN3B, SINHCAF, SIPA1, SIPA1L1, SIPA1L3, SIRAL1, SIRAL2, SIRPB1, SIRPG, SIRT1, SIRT2, SIRT3, SIRT4, SIRT5, SIRT6, SIRT7, SIT1, SIVA1, SIX3,
SIX3-AS1, SIX4, SIX5, SKA1, SKA2, SKA3, SKAP1, SKAP2, SKI, SKIC2, SKIC3, SKIC8, SKIDA1, SKIL, SKOR1-AS1, SKP1, SKP2, SLA, SLAIN1, SLAIN2, SLAMF1, SLAMF6, SLAMF7, SLAMF8, SLBP,
SLC10A3, SLC10A7, SLC11A2, SLC12A1, SLC12A2, SLC12A2-DT, SLC12A4, SLC12A5, SLC12A5-AS1, SLC12A6, SLC12A7, SLC12A8, SLC12A9, SLC12A9-AS1, SLC14A2, SLC15A3, SLC15A4, SLC16A1, SLC16A10, SLC16A13, SLC16A14, SLC16A3, SLC16A6, SLC16A7, SLC16A9,
SLC17A3, SLC17A5, SLC17A6, SLC17A7, SLC17A9, SLC18B1, SLC19A1, SLC19A2, SLC1A1, SLC1A3, SLC1A3-AS1, SLC1A4, SLC1A5, SLC1A6, SLC20A1, SLC20A2, SLC22A14, SLC22A15, SLC22A23, SLC22A4, SLC22A5, SLC23A1, SLC24A1, SLC25A1, SLC25A10,
SLC25A11, SLC25A12, SLC25A13, SLC25A14, SLC25A15, SLC25A16, SLC25A17, SLC25A19, SLC25A20, SLC25A22, SLC25A23, SLC25A24, SLC25A25, SLC25A26, SLC25A27, SLC25A28, SLC25A29, SLC25A3, SLC25A30, SLC25A32, SLC25A33, SLC25A35, SLC25A36, SLC25A37, SLC25A38,
SLC25A39, SLC25A4, SLC25A40, SLC25A42, SLC25A43, SLC25A44, SLC25A45, SLC25A46, SLC25A48, SLC25A5, SLC25A5-AS1, SLC25A51, SLC25A53, SLC25A6, SLC26A10P, SLC26A11, SLC26A2, SLC26A4, SLC26A5, SLC26A6, SLC27A1, SLC27A2, SLC27A3, SLC27A4, SLC27A5,
SLC27A6, SLC28A2-AS1, SLC29A1, SLC29A2, SLC29A3, SLC2A1, SLC2A1-DT, SLC2A11, SLC2A12, SLC2A13, SLC2A3, SLC2A4, SLC2A4RG, SLC2A5, SLC2A8, SLC2A9, SLC30A1, SLC30A4, SLC30A5, SLC30A6, SLC30A6-DT, SLC30A6P1, SLC30A7, SLC30A9, SLC31A1,
SLC31A2, SLC33A1, SLC33A2, SLC34A1, SLC35A1, SLC35A3, SLC35A4, SLC35A5, SLC35B1, SLC35B2, SLC35B3, SLC35B4, SLC35C1, SLC35D1, SLC35D2, SLC35D4, SLC35E1, SLC35E2B, SLC35E3, SLC35E4, SLC35F1, SLC35F2, SLC35F3, SLC35F5, SLC35F6,
SLC35G1, SLC35G2, SLC35H1, SLC36A1, SLC36A3, SLC36A4, SLC37A1, SLC37A2, SLC37A3, SLC37A4, SLC38A1, SLC38A10, SLC38A12, SLC38A2, SLC38A2-AS1, SLC38A4-AS1, SLC38A5, SLC38A6, SLC38A7, SLC38A9, SLC39A1, SLC39A10, SLC39A11, SLC39A12-AS1, SLC39A13,
SLC39A3, SLC39A6, SLC39A7, SLC39A8, SLC39A9, SLC3A2, SLC40A1, SLC41A1, SLC41A2, SLC41A3, SLC41A3-AS1, SLC43A1, SLC43A2, SLC43A3, SLC44A1, SLC45A4, SLC48A1, SLC49A4, SLC4A10, SLC4A11, SLC4A1AP, SLC4A2, SLC4A4, SLC4A5, SLC4A7,
SLC4A8, SLC4A8-AS1, SLC50A1, SLC51A, SLC52A2, SLC5A2, SLC5A3, SLC5A6, SLC60A1, SLC60A2, SLC60A2-DT, SLC61A1, SLC66A1, SLC66A2, SLC66A3, SLC67A1, SLC67A2, SLC68A1, SLC6A15, SLC6A20, SLC6A4, SLC6A5, SLC6A6, SLC6A8, SLC6A9,
SLC71A1, SLC71A2, SLC71A3P, SLC75A1, SLC7A1, SLC7A11, SLC7A5, SLC7A5P1, SLC7A6, SLC7A6OS, SLC7A7, SLC8A1, SLC8A2, SLC9A1, SLC9A3-OT1, SLC9A4, SLC9A5, SLC9A6, SLC9A7, SLC9A8, SLC9A9, SLC9B1, SLC9B2, SLC9C1, SLC9C2,
SLC9D1, SLCO2B1, SLCO3A1, SLCO4A1, SLCO4C1, SLCO5A1, SLCO5A1-AS1, SLF1, SLF2, SLFN11, SLFN12, SLFN12L, SLFN13, SLFN5, SLIRP, SLIRP-OT1, SLITRK6, SLMAP, SLPI, SLTM, SLU7, SLX4, SLX4IP, SLX9, SMAD1,
SMAD2, SMAD3, SMAD4, SMAD5, SMAD6, SMAD7, SMAGP, SMAP1, SMAP2, SMARCA2, SMARCA4, SMARCA5, SMARCAD1, SMARCAD1-DT, SMARCAL1, SMARCB1, SMARCC1, SMARCC2, SMARCD1, SMARCD2, SMARCD3, SMARCE1, SMC1A, SMC1B, SMC2,
SMC3, SMC4, SMC5, SMC6, SMCHD1, SMCO4, SMCR8, SMDT1, SMG1, SMG1P1, SMG1P3, SMG1P5, SMG5, SMG6, SMG7, SMG7-AS1, SMG8, SMG9, SMIM10, SMIM10L2A, SMIM10L2B, SMIM12, SMIM14, SMIM14-DT, SMIM15,
SMIM19, SMIM2-AS1, SMIM20, SMIM26, SMIM29, SMIM29-AS1, SMIM30, SMIM36, SMIM43, SMIM5, SMIM7, SMIM9, SMKR1, SMNDC1, SMNP, SMO, SMOC1, SMPD1, SMPD2, SMPD3, SMPD4, SMPD4BP, SMPDL3A, SMTN, SMU1,
SMUG1, SMURF1, SMYD2, SMYD3, SMYD4, SMYD5, SNAI1, SNAI2, SNAI3, SNAI3-AS1, SNAP23, SNAP25, SNAP25-AS1, SNAP29, SNAP47, SNAP91, SNAPC2, SNAPC3, SNAPC4, SNAPC5, SNAPIN, SNCA, SNCAIP-AS2, SND1, SNED1,
SNF8, SNHG1, SNHG10, SNHG11, SNHG12, SNHG15, SNHG16, SNHG17, SNHG18, SNHG19, SNHG20, SNHG21, SNHG25, SNHG26, SNHG28, SNHG29, SNHG3, SNHG31, SNHG32, SNHG33, SNHG4, SNHG5, SNHG7, SNHG8, SNIP1,
SNORA13, SNORA14B, SNORA16A, SNORA17A, SNORA17B, SNORA21, SNORA22B, SNORA24, SNORA24B, SNORA25, SNORA26, SNORA36B, SNORA37, SNORA38, SNORA44, SNORA48, SNORA50C, SNORA55, SNORA57, SNORA6, SNORA63, SNORA63B, SNORA64, SNORA68, SNORA70G,
SNORA73A, SNORA73B, SNORA74C-1, SNORA78, SNORA7A, SNORA80B, SNORA80D, SNORA81, SNORA9, SNORC, SNORD101, SNORD104, SNORD105, SNORD114-7, SNORD115-3, SNORD116-29, SNORD118, SNORD11B, SNORD12C, SNORD13, SNORD14C, SNORD14D, SNORD15A, SNORD1A, SNORD1B,
SNORD1C, SNORD2, SNORD22, SNORD25, SNORD26, SNORD27, SNORD30, SNORD32A, SNORD33, SNORD35B, SNORD3J, SNORD3P1, SNORD42B, SNORD43, SNORD45C, SNORD46, SNORD48, SNORD50B, SNORD51, SNORD52, SNORD54, SNORD55, SNORD58A, SNORD58B, SNORD59A,
SNORD60, SNORD63, SNORD70B, SNORD84, SNORD95, snoZ196, SNPH, SNRK, SNRNP200, SNRNP25, SNRNP27, SNRNP35, SNRNP40, SNRNP48, SNRNP70, SNRPA, SNRPA1, SNRPA1-DT, SNRPB, SNRPB2, SNRPC, SNRPD1, SNRPD2, SNRPD3, SNRPE,
SNRPF, SNRPF-DT, SNRPG, SNTA1, SNTB1, SNTB2, SNTG1, SNU13, SNUPN, SNW1, SNX1, SNX10, SNX10-AS1, SNX11, SNX12, SNX13, SNX14, SNX15, SNX16, SNX17, SNX18, SNX19, SNX2, SNX20, SNX21,
SNX22, SNX24, SNX25, SNX25P1, SNX27, SNX29, SNX2P2, SNX3, SNX30, SNX30-DT, SNX32, SNX33, SNX4, SNX5, SNX6, SNX7, SNX8, SNX9, SNX9-AS1, SOAT1, SOAT2, SOBP, SOCS1, SOCS2, SOCS2-AS1,
SOCS3, SOCS3-DT, SOCS4, SOCS5, SOCS7, SOD1, SOD2, SON, SORBS1, SORBS2, SORBS2-AS1, SORBS3, SORD, SORL1, SORL1-AS1, SORT1, SOS1, SOS2, SOWAHA, SOWAHB, SOWAHC, SOWAHD, SOX12, SOX2, SOX2-OT,
SOX30, SOX5, SOX6, SOX9, SOX9-AS1, SP1, SP100, SP110, SP140, SP140L, SP2, SP3, SP4, SP5, SP6, SP7, SP9, SPA17, SPACA3, SPACA5, SPACA6, SPACA9, SPAG1, SPAG16, SPAG17
